Organism: Homo sapiens
Source: Enrichr library BioPlex 2017
Set type: proteins that physically interact with the named protein or belong to its complex
Resource: http://bioplex.hms.harvard.edu/

Genes (10):
- CDX1 (caudal type homeobox 1)
- HEXIM1 (HEXIM P-TEFb complex subunit 1)
- LGALS3BP (galectin 3 binding protein)
- MECP2 (methyl-CpG binding protein 2)
- PRIMPOL (primase and DNA directed polymerase)
- RBMX (RNA binding motif protein X-linked)
- TRA2A (transformer 2 alpha homolog)
- ZC3H18 (zinc finger CCCH-type containing 18)
- ZNF169 (zinc finger protein 169)
- ZNF263 (zinc finger protein 263)

Gene list: C10orf2
